Progesterone (HMDB01830)
Homo sapiens, Enrichr library HMDB Metabolites

Set type: enzymes and proteins linked to a metabolite
Resource: http://www.hmdb.ca/downloads

Genes (17):
- AKR1D1 (aldo-keto reductase family 1 member D1)
- CYP11A1 (cytochrome P450 family 11 subfamily A member 1)
- CYP11B1 (cytochrome P450 family 11 subfamily B member 1)
- CYP11B2 (cytochrome P450 family 11 subfamily B member 2)
- CYP17A1 (cytochrome P450 family 17 subfamily A member 1)
- CYP21A2 (cytochrome P450 family 21 subfamily A member 2)
- CYP2C19 (cytochrome P450 family 2 subfamily C member 19)
- ESR1 (estrogen receptor 1)
- FKBP5 (FKBP prolyl isomerase 5)
- HSD3B1 (hydroxy-delta-5-steroid dehydrogenase, 3 beta- and steroid delta-isomerase 1)
- HSD3B2 (hydroxy-delta-5-steroid dehydrogenase, 3 beta- and steroid delta-isomerase 2)
- ITGB3BP (integrin subunit beta 3 binding protein)
- P450-CYP21B
- PGR (progesterone receptor)
- PGRMC1 (progesterone receptor membrane component 1)
- PGRMC2 (progesterone receptor membrane component 2)
- PTGES3 (prostaglandin E synthase 3)
